# pseudohypoparathyroidism type 1B

Organism: Danio rerio
Source: Alliance of Genome Resources disease annotations
Evidence codes: IEA electronic annotation

A pseudohypoparathyroidism characterized by isolated renal parathyroid hormone (PTH) resistance resulting in hypocalcemia, hyperphosphatemia and elevated PTH levels that has material basis in mutations that alter the methylation pattern of GNAS on 20q13.32. Mutations in GNAS, GNAS-AS1, and STX16 have been shown to alter the methylation pattern of GNAS.

Associated genes (2):
- gnas (GNAS complex locus): implicated via orthology, IEA based on GNAS (Hsa)
- stx16 (syntaxin 16): implicated via orthology, IEA based on STX16 (Hsa)

Identifier: DOID:0080222
Synonyms: PHD1b; PHD Ib; PHP1B; PHP IB; pseudohypoparathyroidism type IB
Parent terms: is a pseudohypoparathyroidism
